Organism: Drosophila melanogaster
Source: FlyBase phenotype annotations (phenotypic class, or the anatomical structure affected)
Further genes annotated only to more specific terms: 527

Genes whose perturbation gives this phenotype (28):
- Abd-B: Abd-B<r.hs> PMID:8105875; Abd-B<m.hs> PMID:8105875; Abd-B<unspecified> (cell autonomous, somatic clone) PMID:11152632
- Abd-B::Dfd: Abd-B::Dfd<ΔAC.hs> (heat sensitive) PMID:8625844; Abd-B::Dfd<ΔC.hs> (heat sensitive) PMID:8625844
- ash1 (absent, small, or homeotic discs 1): ash1<22> (pharate adult stage) PMID:29540501; ash1<10> PMID:18923078
- Asx (Additional sex combs): Asx<8> PMID:1349871; Asx<9> PMID:1349871
- Awh (Arrowhead): Awh<63Ea-E12> (pharate adult stage, somatic clone) PMID:23383144
- cic (capicua): cic<1> PMID:16753285
- CTCF (CTCF): CTCF<GE24185> (adult stage) PMID:30021792; CTCF<KO> (adult stage) PMID:30021792; CTCF<GE24185> (adult stage, maternal effect) PMID:30021792; 1 more
- Cyp6t3 (Cytochrome P450 6t3): bb<41c13>
- D (Dichaete): D<3> PMID:8951082; D<r8> PMID:8951082
- dpp (decapentaplegic): dpp<hr92> PMID:8852848; dpp<H91> PMID:8852848
- Grip91 (Gamma-tubulin ring protein 91): Grip91<S> PMID:11124805
- hb (hunchback): hb<G1-3U> (maternal effect) PMID:9049312; hb<G1-6U> (maternal effect) PMID:9049312
- hh (hedgehog): hh<Mir>
- kni (knirps): kni<T> PMID:7969130
- Mad (Mothers against dpp): Mad<apg>
- nanos (nanos): nanos<BN> PMID:7601003; nanos<L7> PMID:7601003
- Pc (Polycomb): Pc<3> PMID:18923078; Pc<1> PMID:18923078; Pc<4> PMID:10394912
- ph-d (polyhomeotic distal): ph-d<401> (adult stage) PMID:23818863
- psq (pipsqueak): psq<fs1> PMID:8674425
- rump (rumpelstiltskin): rump<1> PMID:20937269
- stau (staufen): stau<1> PMID:3081391
- tor (torso): tor<11D> PMID:2560750
- trx (trithorax): trx<1> PMID:18923078
- tud (tudor): tud<1> PMID:3081391
- vas (vasa): vas<1> PMID:3081391
- vls (valois): vls<2> PMID:3081391
- vtd (verthandi): vtd<80Fh-36> (adult stage) PMID:23818863
- Wnk (Wnk kinase): Wnk<EY18> (pharate adult stage, somatic clone) PMID:23383144

Phenotype: abdominal segment
Metameric subdivision of the abdomen.
Identifier: FBbt:00000021
Parent terms: is a segment; part of abdomen
Child terms with annotated genes: embryonic abdominal segment (105); larval abdominal segment (288); adult abdominal segment (184); abdominal adult muscle precursor cell (9); abdominal neuroblast (10); abdominal neuromere (9); terminal segment (183); anterior abdominal segment (353)
